# NONMMUG032111

Organism: Mus musculus
Source: miEAA, NPInter mature

microRNAs (3):
mmu-miR-128-3p mmu-miR-452-3p mmu-miR-6539
